Organism: Homo sapiens
Source: TransmiR v3, ChIP-seq

Level 1: binding at a predicted promoter (131):
hsa-mir-101-2, hsa-mir-10396b, hsa-mir-10401, hsa-mir-107, hsa-mir-11401, hsa-mir-1185-1, hsa-mir-1185-2, hsa-mir-1199, hsa-mir-12119, hsa-mir-12128, hsa-mir-12136, hsa-mir-1225, hsa-mir-1237, hsa-mir-1243, hsa-mir-1250, hsa-mir-1284, hsa-mir-1296, hsa-mir-1301, hsa-mir-1302-10, hsa-mir-1302-3, hsa-mir-130a, hsa-mir-146a, hsa-mir-153-2, hsa-mir-1827, hsa-mir-219a-1,
hsa-mir-3122, hsa-mir-3142, hsa-mir-3145, hsa-mir-3148, hsa-mir-3150b, hsa-mir-3163, hsa-mir-3180-4, hsa-mir-3180-5, hsa-mir-3194, hsa-mir-326, hsa-mir-338, hsa-mir-339, hsa-mir-3622b, hsa-mir-3648-1, hsa-mir-3649, hsa-mir-3650, hsa-mir-3664, hsa-mir-3675, hsa-mir-3680-2, hsa-mir-371b, hsa-mir-381, hsa-mir-3921, hsa-mir-4256, hsa-mir-4317, hsa-mir-4437,
hsa-mir-4468, hsa-mir-4470, hsa-mir-4479, hsa-mir-4503, hsa-mir-4526, hsa-mir-455, hsa-mir-4633, hsa-mir-4669, hsa-mir-4672, hsa-mir-4678, hsa-mir-4681, hsa-mir-4696, hsa-mir-4716, hsa-mir-4718, hsa-mir-4722, hsa-mir-4726, hsa-mir-4728, hsa-mir-4734, hsa-mir-4746, hsa-mir-4747, hsa-mir-4761, hsa-mir-4785, hsa-mir-4793, hsa-mir-487b, hsa-mir-5004,
hsa-mir-5093, hsa-mir-5190, hsa-mir-5192, hsa-mir-539, hsa-mir-544a, hsa-mir-548h-2, hsa-mir-548o, hsa-mir-548s, hsa-mir-548v, hsa-mir-549a, hsa-mir-5589, hsa-mir-562, hsa-mir-5696, hsa-mir-5702, hsa-mir-5707, hsa-mir-580, hsa-mir-589, hsa-mir-595, hsa-mir-606, hsa-mir-608, hsa-mir-6080, hsa-mir-6132, hsa-mir-616, hsa-mir-621, hsa-mir-626,
hsa-mir-6505, hsa-mir-6513, hsa-mir-655, hsa-mir-657, hsa-mir-661, hsa-mir-6715b, hsa-mir-6724-1, hsa-mir-6724-3, hsa-mir-6724-4, hsa-mir-6730, hsa-mir-6744, hsa-mir-6745, hsa-mir-6753, hsa-mir-6762, hsa-mir-6772, hsa-mir-6775, hsa-mir-6784, hsa-mir-6787, hsa-mir-6806, hsa-mir-6814, hsa-mir-6859-2, hsa-mir-6867, hsa-mir-7-3, hsa-mir-7161, hsa-mir-7704,
hsa-mir-7973-1, hsa-mir-8082, hsa-mir-8089, hsa-mir-885, hsa-mir-889, hsa-mir-9898

Level 2: binding at a promoter supported by high-throughput data (65):
hsa-mir-1236, hsa-mir-1256, hsa-mir-1278, hsa-mir-1288, hsa-mir-1303, hsa-mir-1908, hsa-mir-192, hsa-mir-194-2, hsa-mir-208b, hsa-mir-21, hsa-mir-2909, hsa-mir-30b, hsa-mir-30d, hsa-mir-3115, hsa-mir-3128, hsa-mir-3146, hsa-mir-3150a, hsa-mir-33a, hsa-mir-3646, hsa-mir-3651, hsa-mir-3662, hsa-mir-375, hsa-mir-4434, hsa-mir-4435-1, hsa-mir-4435-2,
hsa-mir-4438, hsa-mir-4448, hsa-mir-4451, hsa-mir-4485, hsa-mir-4506, hsa-mir-4642, hsa-mir-4646, hsa-mir-4721, hsa-mir-4727, hsa-mir-499a, hsa-mir-5001, hsa-mir-5009, hsa-mir-5010, hsa-mir-5094, hsa-mir-548at, hsa-mir-548o-2, hsa-mir-591, hsa-mir-6125, hsa-mir-640, hsa-mir-6511b-1, hsa-mir-6511b-2, hsa-mir-6516, hsa-mir-6752, hsa-mir-6766, hsa-mir-6798,
hsa-mir-6802, hsa-mir-6803, hsa-mir-6804, hsa-mir-6809, hsa-mir-6817, hsa-mir-6859-3, hsa-mir-6862-2, hsa-mir-6878, hsa-mir-762, hsa-mir-933, hsa-mir-941-1, hsa-mir-941-2, hsa-mir-941-3, hsa-mir-941-4, hsa-mir-941-5

Transcription factor: GATAD2A (GATA zinc finger domain containing 2A)
